# stalk

Organism: Homo sapiens
Source: Harmonizome dataset GeneRIF Biological Term Annotations
Set type: biological term
Association: gene-biological term associations from literature-supported statements describing functions of genes
Measurement: association by literature curation

The main trunk of a plant; specifically: a primary plant axis that develops buds and shoots instead of roots. (BRENDA Tissue and Enzyme Source Ontology, BTO_0001300)

Genes (36):
ADAM17 ADGRE2 ATP6V0E1 ATP6V1E1 CENPE DNM1 FASLG FCER1A FCER2 FCGR3A GHRL HESX1 IL6 IL6R ITGA2 ITGA6 ITGB1 ITGB3 KIF21A KIF5A KLC1 LHX4 MET MX1 NCR3
NRG1 PCOLCE PROKR2 RPLP2 RTN4R SHH SOX3 TGIF1 THBS1 TNFRSF1A TNFRSF1B
